# abnormal placenta junctional zone morphology

Organism: Rattus norvegicus
Source: Rat Genome Database, Mammalian Phenotype annotations

any structural anomaly of the fetally derived placental region that separates the maternal uterine tissue from the placenta labyrinth

Genes whose perturbation gives this phenotype (2):
- Foxo4 (forkhead box O4): PMID:36607602
- Il15 (interleukin 15): PMID:28395334

Identifier: MP:0008957
Synonyms: abnormal placental junctional zone morphology
Parent terms: is a abnormal placenta morphology
